Kinase: TNIK (TRAF2 and NCK interacting kinase)
Organism: Homo sapiens
Source: KEA3, NetworKIN library
Content: substrates predicted by NetworKIN

Predicted substrates (35):
ABI1, ABLIM1, APC, ARHGEF7, CNKSR2, CTNNB1, CTNND1, DNM1, DNM2, EGFR, ERBB2, ERCC5, FLT1, GSK3A, HRAS, INCENP, KIRREL1, LRRFIP1, MAP3K1, MAVS, MYC, NCOR2, PKN2, RAF1, RAPGEF4,
SEPTIN6, SEPTIN7, SLC9A1, SPTBN1, TANK, TNFRSF1A, TNIK, TRAF2, VASP, WWC1
